Organism: Mus musculus
Source: Gene Ontology annotations
Aspect: biological process
Evidence codes: IEA electronic annotation; ISO sequence orthology; ISS sequence or structural similarity

Genes annotated directly (2):
- Ctps1 (cytidine 5'-triphosphate synthase 1): involved in, ISS; IEA; ISO
- Ep300 (E1A binding protein p300): involved in, ISS; IEA; ISO

Further genes annotated to more specific terms (2):
Baz1b, Smarca5

GO term: negative regulation of chromosome condensation
Any process that stops, prevents or reduces the frequency, rate or extent of chromosome condensation.
Identifier: GO:1902340
Synonyms: down regulation of chromosome condensation; down regulation of eukaryotic chromosome condensation; down regulation of nuclear chromosome condensation; down-regulation of chromosome condensation; down-regulation of eukaryotic chromosome condensation; down-regulation of nuclear chromosome condensation
Parent terms: is a regulation of chromosome condensation; is a negative regulation of chromosome organization
Regulates: negatively regulates chromosome condensation
Child terms with annotated genes: negative regulation of mitotic chromosome condensation (2)
